jarid2
Homo sapiens, Harmonizome dataset GeneRIF Biological Term Annotations

jumonji, AT rich interactive domain 2. This gene encodes a Jumonji- and AT-rich interaction domain (ARID)-domain-containing protein. The encoded protein is a DNA-binding protein that functions as a transcriptional repressor. This protein interacts with the Polycomb repressive complex 2 (PRC2) which plays an essential role in regulating gene expression during embryonic development. This protein facilitates the recruitment of the PRC2 complex to target genes. Alternate splicing results in multiple transcript variants. Mutations in this gene are associated with chronic myeloid malignancies. [provided by RefSeq, May 2012] (NCBI Entrez Gene Database, 3720)

Set type: biological term
Association: gene-biological term associations from literature-supported statements describing functions of genes
Measurement: association by literature curation

Genes (5):
- ATXN1 (ataxin 1)
- MIR155 (microRNA 155)
- FOXO1 (forkhead box O1)
- PAX3 (paired box 3)
- JARID2 (jumonji and AT-rich interaction domain containing 2)
